primary ciliary dyskinesia 10
Drosophila melanogaster, Alliance of Genome Resources disease annotations

A primary ciliary dyskinesia that is characterized by outer and inner dynein arm absence, chronic otitis media, sinusitis, recurrent pneumonia and variable occurrence of situs inversus and has material basis in homozygous mutation in the KTU gene on chromosome 14q21.

Identifier: DOID:0110612
Synonyms: CILD10; DNAAF2-RELATED CONDITION; primary ciliary dyskinesia 10, with or without situs inversus
Parent terms: is a primary ciliary dyskinesia
Evidence codes: IEA electronic annotation

Associated genes (1):
- Nop17l (Nop17 like): implicated via orthology, IEA based on DNAAF2 (Hsa), Dnaaf2 (Mmu)
